Organism: Homo sapiens
Source: Harmonizome dataset CCLE Cell Line Proteomics
Set type: cell line
Association: gene-cell line associations by differential expression of genes across cell lines
Measurement: protein expression by mass spectrometry

Genes (361):
ZNRD2, LAMP2, TSEN34, KCTD5, GID8, ZDHHC21, ATF2, POLR2L, DERL1, ATF3, VMA21, GOLGA1, RBMS1, ELOC, SNRPD1, EMC9, TPM3, BAG3, SLC17A5, ARHGAP11A, ZNF281, RAD54L2, ITPA, PPTC7, IL1RAP,
RAPGEF1, CDCA2, CKAP2L, WIZ, VWA1, FAM89B, DNAJC12, FBXL15, MRPS17, NIBAN1, CDPF1, E2F3, PURG, TLN2, RSAD1, RPL8, ZYX, CBR3, ACLY, SRRT, R3HDM2, KAT6B, AGPAT4, CNST, TIMM9,
ABLIM2, DAXX, APC, THOC6, CHST14, SHMT2, TMEM134, DPM3, ZNF654, CEP290, TMEM167A, GCSH, DENND11, EIF3E, DLST, SDCBP, P3H4, TSR1, PFDN1, SCAF4, ZBTB4, RTN4R, YWHAH, SLCO3A1, APOD,
NAA30, PPP1CC, CARD10, CDH11, DDT, FXR1, NLN, HSD17B4, SPIN1, VPS39, TBL1X, BCCIP, SNCB, SRSF5, CS, CAPZB, ABRAXAS1, FRRS1, RAB9A, GMPR, NCOR1, GLCCI1, EREG, SHROOM3, MPHOSPH6,
NSF, SGO1, NRBP2, DNAAF10, GSTK1, VMP1, NDEL1, RNF2, PRAG1, ITGB1BP1, BOD1, CSNK2B, DSE, DNAJC6, HSCB, ILF2, SPATS2, PPHLN1, TMEM231, AFG1L, PSMA3, MTHFD2L, PXDN, EFNA1, TIPIN,
RRP12, WDR87, TMEM65, SERPINA1, ANXA13, STX12, R3HDM4, NDUFA13, CBLL1, GTF2B, PSMB3, RDH14, BTBD2, ARHGAP39, LLGL1, PALM2AKAP2, C1orf35, CDC37, TGM5, H2AC18, HADHB, CALD1, SEPTIN11, TOMM22, TOR3A,
ECM1, WDR75, P4HA1, CDC42EP2, PSG1, BRD9, TGFB1, KIF1C, MNAT1, HIRIP3, ACTR1B, CCDC57, PRCP, PTTG1IP, HMMR, EPB41L2, ADSS2, FASTKD3, RNF185, STARD7, ZC3HC1, NRBF2, SOAT1, DNAJC17, TSSC4,
RAB3GAP1, BABAM1, A2M, COMMD10, EIF4G3, SLC50A1, SLC26A6, RBM6, BGN, CINP, NUP205, EPPK1, IGF2BP1, OXCT1, CFL1, IL6ST, SFI1, PIH1D1, PAAF1, SYT7, DIPK2A, HEXIM1, CPT1A, KLHL13, ACTR2,
XIAP, PEG10, CHAF1A, SART3, HELZ, HECA, NES, ANAPC10, DNAJB11, SUPT6H, POLR2G, FAM193B, EPS8L3, ERP29, ATP6V1C1, CGREF1, METAP2, TSPAN6, SUMF2, RASSF1, HTRA1, CTR9, RAI14, MED29, TRRAP,
MORC3, CCAR2, FBXO11, LIN52, PYGL, CDCA7L, SKA1, ATAD3C, FUBP1, PHF12, KARS1, SCN11A, SNRNP35, E2F5, WDR89, PAX8, TIMM10B, MAPKAPK3, GTPBP3, ACVR1, TRPC1, HEXA, ATP6AP2, PSMB6, NVL,
TCEA3, CBX1, VEZF1, PBXIP1, TNFRSF10B, CUEDC2, ESYT2, KLF16, MRE11, PROCR, AFF1, FOSL2, PTPA, CTCF, EIF3C, RAMAC, PDLIM1, PREX1, STT3B, BST2, CA13, WTAP, ARHGAP29, ZC3HAV1, LAGE3,
QRICH1, PSMD11, CEP170B, RAB11FIP3, NDUFA8, CAVIN1, DES, PARP4, RANGRF, NUP37, POLR2M, MCM10, STRN4, EML4, ZCCHC24, WBP11, COPG2, CPT2, PAN2, CYB5R3, GNB4, APOH, MAP3K3, TAF5L, MIOS,
PLIN3, USP16, DCUN1D5, SEC24D, FAM162A, DENND1A, SLC2A8, HNRNPA2B1, ANKLE2, SNX14, MINDY3, PKM, DTD1, BORCS6, RPS10, CTNND1, CDV3, ZNF532, NECTIN2, MAGOHB, BCL9L, RYBP, ACAD8, SLC25A35, ACTB,
SLC30A1, WRNIP1, LIMD2, FOXA1, STRN3, PTBP1, MED31, SDHAF3, PREP, INTS15, SERPINE2, LARP4, ODF1, CORO6, UBXN7, PPP1R16A, ATXN7L3, ALPL, CDH3, SLC6A6, GBF1, SCRN1, NHP2, CA1, ZFYVE16,
HNRNPK, PTPRK, PRDX6, THNSL1, EIF2AK2, NKRF, ISG20L2, SIN3B, DLD, RBBP8, ATXN10

Gene set: COLO205_LARGE_INTESTINE
Colon Adenocarcinoma cell line (Cancer Cell Line Encyclopedia)
Link: https://depmap.org/portal/cell_line/COLO205_LARGE_INTESTINE
